Gene set: zdhhc9
Organism: Homo sapiens
Source: Harmonizome dataset GeneRIF Biological Term Annotations
Set type: biological term
Association: gene-biological term associations from literature-supported statements describing functions of genes
Measurement: association by literature curation
zinc finger, DHHC-type containing 9. This gene encodes an integral membrane protein that is a member of the zinc finger DHHC domain-containing protein family. The encoded protein forms a complex with golgin subfamily A member 7 and functions as a palmitoyltransferase. This protein specifically palmitoylates HRAS and NRAS. Mutations in this gene are associated with X-linked mental retardation. Alternate splicing results in multiple transcript variants that encode the same protein.[provided by RefSeq, May 2010] (NCBI Entrez Gene Database, 51114)

Genes (2):
ZDHHC9, GOLGA7
